Organism: Rattus norvegicus
Source: Reactome, Enrichment Map gene sets
Note: members projected from human orthologs

Genes (5):
- Gphn (gephyrin)
- Mocos (molybdenum cofactor sulfurase)
- Mocs1 (molybdenum cofactor synthesis 1)
- Mocs3 (molybdenum cofactor synthesis 3)
- Nfs1 (NFS1 cysteine desulfurase)

Pathway: Molybdenum cofactor biosynthesis
Identifier: R-RNO-947581.1
